Organism: Homo sapiens
Source: Harmonizome dataset GO Biological Process Annotations 2015
Set type: biological process

Genes (234):
ABCA1, ABCB11, ABCC3, ABCG1, ACAA1, ACAA2, ACBD3, ACOT8, ACOX2, ADM, AFP, AKR1B1, AKR1B10, AKR1C1, AKR1C2, AKR1C3, AKR1C4, AKR1D1, ALB, AMACR, ANGPTL3, APLP2, APOA1, APOA2, APOA5,
APOB, APOBR, APOC1, APOC3, APOE, APOF, APOL1, APOL2, APP, ARV1, ATP8B1, BAAT, CACNA1H, CAT, CEBPA, CELA3A, CELA3B, CETP, CFTR, CH25H, CLN6, CLN8, CNBP, COMT, CRH,
CUBN, CYB5R1, CYB5R2, CYB5R3, CYP11A1, CYP11B1, CYP11B2, CYP17A1, CYP19A1, CYP1A1, CYP1A2, CYP1B1, CYP21A2, CYP24A1, CYP27A1, CYP27B1, CYP2A6, CYP2B6, CYP2C19, CYP2C9, CYP2D6, CYP2E1, CYP2R1, CYP39A1, CYP3A4,
CYP3A5, CYP46A1, CYP51A1, CYP7A1, CYP7B1, CYP8B1, DHCR24, DHCR7, DHRS2, DHRS4, DHRS9, EBP, EBPL, ERG28, ESR1, FABP6, FDFT1, FDPS, FDX1, FDX2, FDXR, FECH, FGF23, FGL1, FSHB,
G6PC1, G6PD, GBA2, GC, GGPS1, HDLBP, HINT2, HMGCR, HMGCS1, HMGCS2, HSD11B1, HSD11B2, HSD17B1, HSD17B11, HSD17B12, HSD17B14, HSD17B2, HSD17B3, HSD17B4, HSD17B6, HSD17B7, HSD17B8, HSD3B1, HSD3B2, HSD3B7,
IDI1, IDI2, IL4, INSIG1, INSIG2, LBR, LCAT, LDLR, LDLRAP1, LEP, LEPR, LGMN, LHB, LIPC, LIPE, LRP1, LRP2, LRP5, LSS, MBTPS1, MBTPS2, MECP2, MED1, MSMO1, MT3,
MVD, MVK, NPC1, NPC1L1, NPC2, NR0B1, NR0B2, NR1H4, NR1I2, NR3C1, NR5A2, NSDHL, OSBPL1A, OSBPL5, PBX1, PCSK9, PCTP, PDGFRA, PEX2, PLEKHA1, PMVK, PPARD, PPARGC1A, PRKAA1, PRKAA2,
PRKAG2, PRLR, RDH8, RXRA, SC5D, SCAP, SCARB1, SCARF1, SCP2, SDR42E1, SERPINA6, SGPL1, SHH, SLC10A1, SLC10A2, SLC27A2, SLC27A5, SLCO1A2, SLCO1B1, SLCO1B3, SNX17, SOAT1, SOAT2, SORL1, SQLE,
SRD5A1, SRD5A2, SRD5A3, SREBF1, SREBF2, STAR, STARD3, STARD5, STAT5B, STS, SULT1A1, SULT1A2, SULT1B1, SULT1E1, SULT2A1, SULT2B1, SULT4A1, TFCP2L1, TIPARP, TM7SF2, TNFSF4, TRERF1, TSPO, UGT1A1, UGT1A8,
UGT2B11, UGT2B15, UGT2B17, UGT2B4, UGT2B7, VLDLR, WNT4, WWOX, YWHAH

Gene list: steroid metabolic process
The chemical reactions and pathways involving steroids, compounds with a 1,2,cyclopentanoperhydrophenanthrene nucleus. (Gene Ontology, GO_0008202)
Link: http://amigo.geneontology.org/amigo/term/GO:0008202
